Organism: Bos taurus
Source: Gene Ontology annotations
Aspect: cellular component
Evidence codes: IEA electronic annotation

Genes annotated directly (1):
- SLC2A1 (solute carrier family 2 member 1): part of, IEA

GO term: glucose transporter complex
A protein complex facilitating glucose transport into, out of or within a cell, or between cells.
Identifier: GO:1990350
Parent terms: is a transporter complex
